GO term: vasculogenesis
Species: Gallus gallus
Database: Gene Ontology annotations
Description: The differentiation of endothelial cells from progenitor cells during blood vessel development, and the de novo formation of blood vessels and tubes.
Identifier: GO:0001570
Synonyms: vascular morphogenesis
Parent terms: is a cell differentiation; part of blood vessel morphogenesis
Child terms with annotated genes: cell migration involved in vasculogenesis (1); vasculogenesis involved in coronary vascular morphogenesis (2)
Aspect: biological process
Evidence codes: IBA biological aspect of ancestor; IEA electronic annotation; ISO sequence orthology; ISS sequence or structural similarity

Genes annotated directly (4):
- GLMN (glomulin, FKBP associated protein): involved in, IBA; IEA
- FZD4 (frizzled class receptor 4): involved in, ISO PMID:11044615
- CCM2 (CCM2 scaffolding protein): involved in, IBA; IEA
- HAS2 (hyaluronan synthase 2): involved in, IEA; ISS

Genes annotated directly: involved in, IBA (4):
- CFC1 (cripto, FRL-1, cryptic family 1)
- ENG (endoglin)
- NRP1 (neuropilin 1)
- SOX17 (SRY-box 17)

Genes annotated directly: involved in, IEA (5):
- A0A8V0ZHG0
- ACKR3 (atypical chemokine receptor 3)
- CCM2L (CCM2 like scaffolding protein)
- NPR2 (natriuretic peptide receptor 2)
- PAXIP1 (PAX interacting protein 1)

Further genes annotated to more specific terms (3):
- PDGFRB (platelet derived growth factor receptor beta)
- SPRED1 (sprouty related EVH1 domain containing 1)
- NOTCH1 (notch 1)
